Stromal cells, Kidney
Homo sapiens, singleCellBase

Subtypes: Stromal progenitor
Papers: Spatiotemporal immune zonation of the Human kidney | Single-cell analysis reveals congruence between kidney organoids and Human fetal kidney | Kidney micro-organoids in suspension culture as a scalable source of Human pluripotent stem cell-derived kidney cells | Reporter_based fate mapping in Human kidney organoids confirms nephron lineage relationships and reveals synchronous nephron formation
Tissue: Kidney

Markers, PMID 31604275 (3):
PDGFRA, FOXD1, PBX1

Markers, PMID 30674341 (3):
- ACTA2 (actin alpha 2, smooth muscle)
- MGP (matrix Gla protein)
- TAGLN (transgelin)

Markers, PMID 30674341 (3):
CXCL14 MAB21L2 PRRX1

Markers, PMID 30674341 (3):
DLK1 IGFBP5 GATA3

Markers, PMID 30674341 (3):
COL9A3, CNMD, COL2A1

Markers, PMID 30846463 (1):
- PAX3 (paired box 3)

Markers, PMID 30846463 (2):
MEIS2 PDGFRB

Markers, PMID 30858339 (3):
CRABP1, CRABP2, SIX1

Markers, PMID 30858339 (3):
CRABP2, CRABP1, SIX1
